# sulfate:chloride antiporter activity

Organism: Gallus gallus
Source: Gene Ontology annotations
Aspect: molecular function
Evidence codes: IDA direct assay; IEA electronic annotation

Enables the transfer of a solute or solutes from one side of a membrane to the other according to the reaction: chloride(in) + sulfate(out) = chloride(out) + sulfate(in).

Genes annotated directly (2):
- SLC26A8 (solute carrier family 26 member 8): enables, IEA
- SLC26A5 (solute carrier family 26 member 5): enables, IDA PMID:17442754

Identifier: GO:0160044
Parent terms: is a solute:inorganic anion antiporter activity; is a secondary active sulfate transmembrane transporter activity; is a chloride transmembrane transporter activity
